CIMIP4 (Homo sapiens): relations recorded in curated interaction databases

CIMIP4 interacts with ATE1 (IntAct/BioGRID) [PMID 26186194, 28514442, 33961781]; CARD9 (IntAct/BioGRID) [PMID 32296183]; CARM1 (IntAct/BioGRID) [PMID 26186194, 28514442, 33961781]; CCHCR1 (IntAct/BioGRID) [PMID 32296183]; CRX (IntAct/BioGRID) [PMID 32296183]; KRT31 (IntAct/BioGRID) [PMID 32296183]; LRRK1 (IntAct/BioGRID) [PMID 24947832, 29513927]; LRRK2 (IntAct) [PMID 24947832]; MAD1L1 (IntAct/BioGRID) [PMID 32296183]; MAN2C1 (IntAct/BioGRID) [PMID 26186194, 28514442, 33961781]; MEOX1 (IntAct/BioGRID) [PMID 32296183]; RAD23A (BioGRID) [PMID 33961781]; RTL9 (IntAct/BioGRID) [PMID 28514442]; TRIM23 (IntAct/BioGRID) [PMID 32296183]; TRIM27 (IntAct/BioGRID) [PMID 32296183]; UBR2 (IntAct/BioGRID) [PMID 26186194, 28514442, 33961781]; YWHAE (BioGRID) [PMID 26186194]; YWHAG (IntAct/BioGRID) [PMID 28514442, 33961781]; YWHAZ (IntAct/BioGRID) [PMID 28514442].